Ectromelia virus ERPV ntp-pph containing mutt motif
Homo sapiens, Enrichr library Virus-Host PPI P-HIPSTer 2020

Set type: human proteins that interact, or are predicted to interact, with a virus or viral protein
Resource: http://phipster.org/

Genes (40):
EPS15, GRB2, UBD, NUDT16, YWHAB, YWHAH, EGFR, YWHAE, BAG3, NUDT1, TRIM28, SUMO2, HGS, MYH9, YWHAZ, MSN, CDK2, GSK3B, FN1, B2M, ATM, YWHAQ, STAT1, CD8A, STAT3,
EZR, SFN, YWHAG, ELAVL1, SRC, UBC, PSMD4, APP, UIMC1, RAD23B, NPM1, ATXN3, BRCA1, SQSTM1, SUMO1
